# holo-[acyl-carrier-protein] synthase activity

Organism: Caenorhabditis elegans
Source: Gene Ontology annotations
Aspect: molecular function
Evidence codes: IBA biological aspect of ancestor; IEA electronic annotation

Catalysis of the reaction: CoA + substrate-serine = adenosine 3',5'-bisphosphate + substrate-serine-4'-phosphopantetheine. The transfer of the 4'-phosphopantetheine (Ppant) co-factor from coenzyme A to the hydroxyl side chain of the serine residue of acyl- or peptidyl-carrier protein (ACP or PCP) to convert them from the apo to the holo form.

Genes annotated directly (2):
- T04G9.4 (L-aminoadipate-semialdehyde dehydrogenase-phosphopantetheinyl transferase): enables, IEA; IBA
- T28H10.1 (L-aminoadipate-semialdehyde dehydrogenase-phosphopantetheinyl transferase): enables, IEA; IBA

Identifier: GO:0008897
Synonyms: 4'-phosphopantetheinyltransferase activity; alpha-aminoadipate reductase phosphopantetheinyl transferase activity; phosphopantetheinyltransferase activity
Parent terms: is a phosphotransferase activity, for other substituted phosphate groups
